Organism: Xenopus laevis
Source: Alliance of Genome Resources disease annotations
Evidence codes: IEA electronic annotation

Associated genes (2):
- tecr.L (trans-2,3-enoyl-CoA reductase L homeolog): implicated via orthology, IEA based on TECR (Hsa)
- tecr.S (trans-2,3-enoyl-CoA reductase S homeolog): implicated via orthology, IEA based on TECR (Hsa)

Disease: autosomal recessive intellectual developmental disorder 14
An autosomal recessive intellectual developmental disorder that has material basis in homozygous mutation in the TECR gene on chromosome 19p13.
Identifier: DOID:0081188
Synonyms: INTELLECTUAL DISABILITY, AUTOSOMAL RECESSIVE 14; mental retardation, autosomal recessive 14; MRT14; TECR-RELATED CONDITION
Parent terms: is a autosomal recessive intellectual developmental disorder
